# enzyme regulator activity

Organism: Candida tropicalis MYA-3404
Source: Gene Ontology annotations
Aspect: molecular function
Evidence codes: IEA electronic annotation

A molecular function regulator that modulates a catalytic activity.

Genes annotated directly (3):
- RPN1 (proteasome regulatory particle base subunit): enables, IEA
- RPN2 (proteasome regulatory particle base subunit): enables, IEA
- RPN3 (proteasome regulatory particle lid subunit): enables, IEA

Further genes annotated to more specific terms (53):
SOL1, POL30, RCN1, MOB2, CKS1, RGD1, BCY1, CDC24, CTRG_00551, RGA2, BUD2, CCH1, SDS22, CTRG_06216, MGE1, GDI1, CHS4, IQG1, CTRG_05815, RRD1, LYS5, CTRG_03949, CTRG_03079, MSI3, CTRG_04590,
CLB4, BEM3, CLN3, CSC25, BEM2, CTRG_03678, TSC2, ASC1, CTRG_05220, CTRG_00305, CCN1, AGE3, BUD5, EST1, IRA2, SRV2, RDI1, LTE1, CLB2, SST2, DCK1, DCK2, CKB1, LRG1, TIP41,
CKB2, MID1, SHP1

Identifier: GO:0030234
Synonyms: catalytic regulator activity; enzyme modulator
Parent terms: is a molecular function regulator activity
Child terms with annotated genes: enzyme inhibitor activity (2); enzyme activator activity (21); cyclase regulator activity (1); kinase regulator activity (12); phosphatase regulator activity (11); nucleoside-triphosphatase regulator activity (25)
